regulation of mitochondrial fission
Xenopus tropicalis, Gene Ontology annotations

Any process that modulates the rate, frequency or extent of mitochondrial fission. Mitochondrial fission is the division of a mitochondrion within a cell to form two or more separate mitochondrial compartments.

Identifier: GO:0090140
Synonyms: regulation of mitochondrial division
Parent terms: is a regulation of mitochondrion organization; is a regulation of anatomical structure morphogenesis
Regulates: regulates mitochondrial fission
Child terms with annotated genes: positive regulation of mitochondrial fission (6)
Aspect: biological process
Evidence codes: IBA biological aspect of ancestor

Genes annotated directly (1):
- marchf5 (membrane associated ring-CH-type finger 5): involved in, IBA

Further genes annotated to more specific terms (6):
- LOC116412398
- mff (mitochondrial fission factor)
- mief1 (mitochondrial elongation factor 1)
- mief2 (mitochondrial elongation factor 2)
- mul1 (mitochondrial E3 ubiquitin protein ligase 1)
- pgam5 (PGAM family member 5, serine/threonine protein phosphatase, mitochondrial)
